Organism: Xenopus laevis
Source: Gene Ontology annotations
Aspect: molecular function
Evidence codes: IEA electronic annotation

Genes annotated directly (1):
- nadsyn1.L (NAD synthetase 1 L homeolog): enables, IEA

GO term: NAD+ synthase (glutamine-hydrolyzing) activity
Catalysis of the reaction: deamido-NAD+ + L-glutamine + ATP + H2O = L-glutamate + AMP + diphosphate + NAD+ + H+.
Identifier: GO:0003952
Synonyms: NAD synthase (glutamine-hydrolyzing) activity
Parent terms: is a carbon-nitrogen ligase activity, with glutamine as amido-N-donor
